# lipase activity

Organism: Candida albicans SC5314
Source: Gene Ontology annotations
Aspect: molecular function
Evidence codes: IDA direct assay; IEA electronic annotation; ISS sequence or structural similarity

Catalysis of the hydrolysis of a lipid.

Genes annotated directly (11):
- LIP9 (Lip9p): enables, ISS PMID:11131027
- CAALFM_CR03540WA (uncharacterized protein): enables, IEA
- LIP3 (Lip3p): enables, ISS PMID:11131027
- LIP1 (Lip1p): enables, IDA PMID:9043110
- LIP2 (Lip2p): enables, ISS PMID:11131027
- LIP8 (Lip8p): enables, IDA PMID:16049727; ISS PMID:11131027
- LIP5 (Lip5p): enables, IDA PMID:21747717; ISS PMID:11131027
- LIP10 (Lip10p): enables, IDA PMID:16049727; ISS PMID:11131027
- LIP4 (Lip4p): enables, IDA PMID:16049727; ISS PMID:11131027
- LIP6 (Lip6p): enables, IDA PMID:16049727; ISS PMID:11131027
- LIP7 (Lip7p): enables, ISS PMID:11131027

Further genes annotated to more specific terms (41):
- CAALFM_C704090CA (uncharacterized protein)
- C3_03130C_A
- ATG15 (triglyceride lipase)
- PLC1 (phosphatidylinositol phospholipase C)
- CAALFM_C400850CA (uncharacterized protein)
- CAALFM_C202820CA (putative hydrolase)
- AYR2 (Ayr2p)
- PLB2 (Plb2p)
- SPO1 (putative carboxylic ester hydrolase)
- EHT1 (medium-chain fatty acid ethyl ester synthase/esterase)
- CAALFM_C702140WA (uncharacterized protein)
- DOA1 (Doa1p)
- TGL99 (Tgl99p)
- CAALFM_C201920CA (uncharacterized protein)
- PLD1 (phospholipase D)
- PLC2 (Plc2p)
- CAALFM_C207410WA (putative carboxylic ester hydrolase)
- FGR22 (Fgr22p)
- CAALFM_C300890CA (uncharacterized protein)
- CAALFM_C600490WA (carboxylic ester hydrolase)
- CAALFM_C203140CA (putative carboxylic ester hydrolase)
- CAALFM_C304350CA (uncharacterized protein)
- CAALFM_C100470CA (N-acetylphosphatidylethanolamine-hydrolyzing phospholipase D)
- ISC1 (inositol phosphosphingolipid phospholipase)
- CAALFM_C109980CA (acylglycerol lipase)
- CAALFM_C402170CA (putative hydrolase)
- CAALFM_C200740CA (uncharacterized protein)
- ASM3 (Asm3p)
- CAALFM_C208690CA (uncharacterized protein)
- CAALFM_C207440CA (sterol esterase)
- AYR1 (acylglycerone-phosphate reductase)
- PLB5 (Plb5p)
- PLB3 (lysophospholipase)
- CAALFM_C602420WA (phosphatidylglycerol phospholipase)
- CAALFM_C505000CA (putative lipase)
- CAALFM_C103430WA (triglyceride lipase)
- CAALFM_CR08300CA (lysophospholipase)
- CAALFM_C204830WA (uncharacterized protein)
- PLB1 (Plb1p)
- PLB4.5 (Plb4.5p)
- CAALFM_C400950CA (bifunctional triglyceride lipase/lysophosphatidylethanolamine acyltransferase)

Identifier: GO:0016298
Parent terms: is a hydrolase activity, acting on ester bonds
Child terms with annotated genes: sterol ester esterase activity (3); triacylglycerol lipase activity (15); monoacylglycerol lipase activity (9); phospholipase activity (26)
